# CLCN6

Organism: Homo sapiens
Source: miEAA, NPInter mature

microRNAs (8):
- hsa-miR-149-3p
- hsa-miR-6884-5p
- hsa-miR-370-3p
- hsa-miR-147b-3p
- hsa-miR-485-3p
- hsa-miR-3529-5p
- hsa-miR-379-3p
- hsa-miR-15b-5p
